Organism: Homo sapiens
Source: miEAA, miRTarBase mature

microRNAs (130):
- hsa-miR-4483
- hsa-miR-30a-3p
- hsa-miR-6864-5p
- hsa-miR-1293
- hsa-miR-920
- hsa-miR-6720-5p
- hsa-miR-6766-5p
- hsa-miR-193b-5p
- hsa-miR-4491
- hsa-miR-4640-5p
- hsa-miR-6747-3p
- hsa-miR-4726-5p
- hsa-miR-130b-3p
- hsa-miR-519e-5p
- hsa-miR-4482-5p
- hsa-miR-6890-5p
- hsa-miR-6849-3p
- hsa-miR-19b-3p
- hsa-miR-644a
- hsa-miR-548s
- hsa-miR-5587-3p
- hsa-miR-4433b-5p
- hsa-miR-181a-2-3p
- hsa-miR-140-5p
- hsa-miR-4433a-5p
- hsa-miR-4781-3p
- hsa-miR-6855-5p
- hsa-miR-149-5p
- hsa-miR-6870-3p
- hsa-miR-660-3p
- hsa-miR-6509-3p
- hsa-miR-1973
- hsa-miR-6836-3p
- hsa-miR-4458
- hsa-miR-519d-5p
- hsa-miR-527
- hsa-miR-548aw
- hsa-miR-6793-5p
- hsa-miR-3135b
- hsa-miR-3170
- hsa-miR-6827-5p
- hsa-let-7d-5p
- hsa-miR-196a-5p
- hsa-miR-3663-5p
- hsa-miR-4505
- hsa-let-7e-5p
- hsa-miR-4757-5p
- hsa-miR-6878-3p
- hsa-miR-7515
- hsa-miR-6759-5p
- hsa-miR-3179
- hsa-miR-663b
- hsa-let-7g-5p
- hsa-miR-181d-5p
- hsa-miR-329-5p
- hsa-miR-6131
- hsa-miR-518a-5p
- hsa-miR-6745
- hsa-miR-6829-3p
- hsa-miR-3606-5p
- hsa-miR-574-5p
- hsa-miR-6090
- hsa-miR-4701-5p
- hsa-miR-5591-5p
- hsa-miR-30e-3p
- hsa-miR-6073
- hsa-miR-4435
- hsa-miR-181b-5p
- hsa-miR-30d-3p
- hsa-miR-4795-5p
- hsa-let-7f-5p
- hsa-miR-3187-3p
- hsa-miR-3692-3p
- hsa-miR-1233-5p
- hsa-miR-181a-5p
- hsa-miR-4684-3p
- hsa-miR-5787
- hsa-miR-6763-3p
- hsa-miR-6512-3p
- hsa-miR-584-3p
- hsa-miR-5193
- hsa-miR-6791-3p
- hsa-miR-6744-3p
- hsa-let-7b-5p
- hsa-let-7a-5p
- hsa-miR-5189-3p
- hsa-miR-98-5p
- hsa-let-7c-5p
- hsa-miR-656-5p
- hsa-let-7i-5p
- hsa-miR-6876-3p
- hsa-miR-4748
- hsa-miR-6848-3p
- hsa-miR-4300
- hsa-miR-4436b-5p
- hsa-miR-6778-5p
- hsa-miR-6756-5p
- hsa-miR-515-5p
- hsa-miR-6810-3p
- hsa-miR-4464
- hsa-miR-122-5p
- hsa-miR-6752-3p
- hsa-miR-181c-5p
- hsa-miR-4487
- hsa-miR-626
- hsa-miR-4707-5p
- hsa-miR-573
- hsa-miR-6801-3p
- hsa-miR-3616-5p
- hsa-miR-6814-5p
- hsa-miR-6508-3p
- hsa-miR-504-3p
- hsa-miR-5695
- hsa-miR-299-3p
- hsa-miR-6843-3p
- hsa-miR-363-5p
- hsa-miR-6778-3p
- hsa-miR-197-3p
- hsa-miR-4755-3p
- hsa-miR-6748-5p
- hsa-miR-3130-5p
- hsa-miR-4716-5p
- hsa-miR-4657
- hsa-miR-6726-5p
- hsa-miR-8081
- hsa-miR-7108-5p
- hsa-miR-4500
- hsa-miR-4277
- hsa-miR-196b-5p
- hsa-miR-588

microRNA set: SMCR8
